Organism: Homo sapiens
Source: Enrichr library Rummagene transcription factors
Set type: gene sets mined from supplementary tables of open-access papers
Resource: https://rummagene.com/

Genes (17):
TAL1, RELA, POU4F1, TBX2, IRF3, KLF1, POU3F2, NEUROG2, CEBPE, ZNF202, CRTC2, ELK1, PRDM1, SOX10, DRAP1, MAF, CTCFL

Gene set: PMC4147899-supp Btu446 Schacht Supplementary Material Revised final.pdf-10-HOXD13 HOXD13
Study: PMC4147899
